GO term: cell-cell junction maintenance
Species: Macaca mulatta
Database: Gene Ontology annotations
Description: The maintenance of junctions between cells.
Identifier: GO:0045217
Synonyms: intercellular junction maintenance
Parent terms: is a cell junction maintenance; is a cell-cell junction organization
Child terms with annotated genes: desmosome maintenance (3); adherens junction maintenance (7); paranodal junction maintenance (2)
Aspect: biological process
Evidence codes: IBA biological aspect of ancestor; IEA electronic annotation

Genes annotated directly: involved in, IEA (6):
A0A5F7Z9Q7, CLDN3, CSF1R, F2R, F2RL1, KIRREL1

Genes annotated directly: involved in, IBA (5):
CD177, KIAA1614, PARD6A, PARD6B, PARD6G

Further genes annotated to more specific terms (12):
PLEKHA7 FERMT2 PKP1 WHRN DSP KIFC3 MTSS1 DSC1 INAVA CAMSAP3 AFDN CNTNAP1
